K-562
Homo sapiens, Harmonizome dataset COSMIC Cell Line Gene Mutation Profiles

Human chronic myeloid leukemia in blast crisis established from the pleural effusion of a 53-year-old woman with chronic myeloid leukemia (CML) in blast crisis in 1970. (BRENDA Tissue and Enzyme Source Ontology, BTO_0000664)

Set type: cell line
Association: gene-cell line associations by mutation of gene in cell line
Measurement: gene mutation by data aggregation

Genes (497):
ABCA13, ABCB4, ABTB2, ACADL, ADAM22, ADAMTS12, ADAMTS15, ADAMTS16, ADAT2, ADGRL2, ADGRL4, ADGRV1, AGO4, AGT, AGXT2, AHNAK, AKT3, ALPK2, AMOTL1, AMPD3, ANKRD11, ANKRD24, ANKRD46, ANP32CP, AP2B1,
AP4M1, APLF, APMAP, APOL3, ARFGEF2, ARGFX, ARHGEF10L, ARHGEF25, ARL8A, ARMC2, ASPM, ASXL1, ASXL3, ATP10B, ATP12A, ATP8A2, AXDND1, BARX2, BAZ2B, BMP2K, BRDT, BRINP3, BRSK2, BTN2A1, C1QTNF7,
CA12, CAMK2D, CARD11, CARD6, CASS4, CASZ1, CBL, CCDC102B, CCDC180, CCDC191, CCR2, CD3G, CDC20, CDC42BPB, CDH2, CDHR5, CDK13, CDKAL1, CDON, CELF2, CELSR1, CEP170B, CEP290, CFHR2, CHD5,
CHD6, CHIT1, CIB3, CIC, CIT, CLYBL, CNTNAP3, COL11A1, COL4A3, COL6A3, COPB2, CORO7, CPNE1, CR1, CRAMP1, CRBN, CSMD1, CSMD2, CSMD3, CTNNA2, CTPS1, CYP4B1, DCAF12L1, DCAF12L2, DCAF13,
DCBLD2, DCC, DCDC2B, DCLRE1A, DDX42, DDX56, DEFB126, DENND2A, DERA, DFFA, DGKH, DIP2A, DIP2B, DLG5, DNAH5, DNAJB1, DNAJB12, DOCK5, DOLK, DOP1B, DOT1L, DPP6, DSCAM, DSEL, DSG4,
DST, DUS1L, DVL3, ECM2, EIF3A, ELMO1, EPAS1, ERBB3, ERCC6, ERI2, EXOC3L1, FAP, FAT1, FER1L6, FGF19, FLG, FLG2, FOXJ1, FRMD4B, GABRB1, GALNTL6, GANAB, GAS7, GJA5, GNAZ,
GOLGA4, GPATCH2, GPNMB, GPR142, GPR149, GRAMD1A, GRIA1, GRM1, GRM5, GTF2H1, H2BC7, HDAC8, HDLBP, HEATR6, HERC2, HGS, HHAT, HIRA, HMCN1, HMGCR, HOXA9, HOXD11, HPCAL1, HR, HRC,
HSF2BP, HSPA13, HSPA5, IFI44, IFT140, IGF2R, INSM2, INTS1, INTS7, INTU, ISL1, ITGAM, ITGB4, ITGB6, ITPKC, ITPR2, ITPRID2, JARID2, JCAD, JMY, KAT6A, KCNA10, KCNB1, KCNH3, KCNJ14,
KDM3B, KERA, KIAA1671, KIF17, KIF23, KL, KLF12, KLHL14, KMT5B, KRTAP10-1, KRTAP10-9, KRTAP19-3, KRTAP20-2, L3MBTL2, LAMB4, LAMC3, LILRB2, LIN9, LMTK1, LMTK2, LOXHD1, LRP1, LRP11, LRRC28, LRRC7,
LRRTM1, LSP1, LTN1, LYST, MAP4, MAP4K3, MAP4K5, MARCHF10, MARVELD2, MAZ, MBD2, MDN1, MEOX1, MFSD12, MICALL1, MKI67, MPRIP, MRPL10, MRPL20, MRPL39, MS4A12, MSLN, MTHFD1, MTMR8, MUC16,
MUC6, MYCBPAP, MYH13, MYH15, MYH4, MYO18B, MYO1F, MYOM1, MYOM3, MYT1L, N4BP2L2, NADSYN1, NALF1, NAMPTP1, NARS2, NBEAL1, NBPF10, NBPF3, NCAN, NCOA7, NDUFAF4, NEK11, NELL1, NFE2L2, NFIX,
NHLH1, NIBAN2, NID1, NLRP13, NOC4L, NOTCH1, NOX3, NOX4, NR2C2AP, NRBF2, NSD2, NT5C1A, NUDT6, NUMA1, OBSCN, ODAD2, OR10J5, OR12D2, OR14I1, OR2A2, OR2T4, OR4C16, OR52M1, OR8B12, OR8U3,
OSBPL11, OSBPL5, OTOF, OTOG, OTOGL, P2RY11, P4HB, PACRGL, PACSIN3, PANX1, PBK, PCDH10, PCDHA6, PCDHAC2, PCDHB1, PCDHB13, PCLO, PDE1A, PDGFRA, PDS5A, PDYN, PEAK1, PEX16, PHF19, PHRF1,
PKD1L1, PKD1L3, PKD2L1, PKLR, PLA2G4E, PLCL2, PLPPR4, PLXNA4, PLXNB3, PMFBP1, PML, PNMA2, POM121, PPAN-P2RY11, PPP1R3A, PPP1R3B, PPP2R5D, PRKCB, PRSS55, PSMB2, PSMD1, PSTK, PTH2R, PTPRN2, RAB26,
RAD17, RAD51AP2, RAG2, RAPGEF1, RARB, RAVER1, RBM14, RERE, RHPN2, RIMS2, RNF185, RNFT1, ROR1, ROS1, RSPH4A, RXFP1, RYR2, RYR3, SACS, SAMD11, SAMD8, SCN2A, SDHA, SEC16A, SEL1L3,
SEMA3C, SEPTIN10, SET, SFSWAP, SH2D3C, SH3GLB1, SHISA6, SIK1, SIRPG, SLC10A6, SLC12A1, SLC23A2, SLC26A10P, SLC33A2, SLC35A5, SLC36A4, SLC38A5, SLC6A18, SLC8B1, SLC9A2, SLCO4A1, SLCO4C1, SLIT2, SNAI2, SOX6,
SPAG16, SPATA13, SPATA16, SPDEF, SPDYE4, SPRED3, SRPX, STAB2, STAT1, STEAP4, STK10, SYT2, TAAR2, TAB2, TAFA4, TAX1BP3, TDO2, TDRD7, TENM2, TEX14, TEX15, THSD4, THSD7B, TIAM1, TJP1,
TLN2, TLR9, TMEM132B, TMEM94, TMTC2, TNFRSF9, TP53, TP53INP2, TPCN1, TRAK1, TRDN, TRIM17, TRIO, TRIP4, TRPM6, TRRAP, TRUB1, TSPOAP1, TSR2, TSSK2, TTC16, TTF2, TTLL12, TTLL9, TTN,
TXLNG, TYW5, UBL7, UBR3, UGT1A8, UNC93A, USP19, USP48, UTP20, VARS1, VCL, VN1R4, VWA5B1, VWF, WDFY4, WDPCP, WDR33, WDR72, WSCD1, ZBTB49, ZFHX3, ZFHX4, ZFR2, ZNF200, ZNF208,
ZNF227, ZNF28, ZNF350, ZNF462, ZNF468, ZNF521, ZNF541, ZNF546, ZNF587, ZNF594, ZNF599, ZNF608, ZNF629, ZNF668, ZNF710, ZNF729, ZNF76, ZNF8, ZRANB2, ZSCAN30, ZXDA, ZZEF1
